Organism: Mus musculus (genes given as human orthologs)
Source: Harmonizome dataset Allen Brain Atlas Adult Mouse Brain Tissue Gene Expression Profiles
Set type: tissue
Association: gene-tissue associations by differential expression of gene across tissues
Measurement: gene expression by in situ hybridization

High expression (664):
OR52B4, NDC80, IL13RA2, NAPA, UQCRC2, NEK1, DCAKD, ARL1, UNC5C, TIMM29, NUP35, TAFA4, BORCS5, THNSL1, PARD3B, ARL8A, DCTN2, AP3D1, GDAP1L1, KRT12, CYB5R4, NUP37, MEGF9, APOL6, HNRNPC,
SLC50A1, NT5DC3, ZNF507, OR2AG1, CAMK1D, RAB7A, TNNT1, TARDBP, BOK, MYCL, TDRD5, AK4, CPSF6, PNPLA1, ARCN1, PKP2, EXTL2, PNLIPRP2, TPRG1, ERN2, RAB5IF, STAMBP, REV1, POLR2G, NFKBIZ,
MRPS18C, ATF1, GPR162, SLC25A23, SOCS2, SPICE1, TTF2, MPHOSPH10, PDZD11, OGFRL1, TAB2, GPC1, SLC25A51, ADARB2, CCBE1, ADORA1, FBXO21, TOP1, LONP1, RAB3IP, CSTF2T, TIPE3, MRI1, PTPRS, LATS2,
KLK8, ATL3, HDAC1, FGFR1OP2, PTCHD3, KLHL22, RPH3A, PEAK1, ARL6IP1, MMGT1, SIPA1L3, VEGFC, BAZ1B, PALM2AKAP2, POP5, KPNA3, EML3, ARHGEF26, MRPS9, C1orf162, OXCT1, LHFPL6, BCL7A, LRRN2, TSPAN7,
DLST, ANXA7, SF3B3, GALE, MCTS1, TNFRSF25, NSMCE3, EIF4G1, CPLX1, SLC24A2, CPA3, CEL, ZMYND8, CENPM, YEATS4, MGAT4A, GGT7, CHML, FMN1, FKRP, NUP85, SOCS6, CDC42SE2, PKDREJ, BANP,
AMPH, FCSK, MTCL3, GJC1, ADAMTS15, AP3B2, DCC, IKZF5, PSMC3, PALLD, SCFD2, TSPAN14, PABPC1, RAB37, MCUR1, KHDC4, RASL11A, MRPS34, TENT4B, COQ8A, IL17RE, SKIC2, KCTD21, SCIN, ZFAND2B,
CACNA1C, RGS16, NSMCE4A, CRTC1, CLSTN2, CRLS1, TRMT44, QTRT1, TRIM33, CATSPERZ, ISG20L2, VPS72, KCNQ3, DGKE, ATP2A2, SLC44A5, PPP1R3G, PRKCD, CDH24, OSBPL5, RNFT2, FBXW4, KBTBD2, GALNT17, ADAMTS19,
DDX56, BTBD9, CNKSR2, CPEB1, PHYH, RORA, CLVS2, GON4L, TMEM131, PRRT3, OR9Q1, SNRPA1, CRYBB3, AMDHD1, CZIB, COPS8, PSMD6, IYD, MYLK3, VANGL1, LNX1, DAB2, TMEM38A, TBC1D22A, LEF1,
SERPINB2, GABRA5, FBXO9, ERO1B, ORAI2, CRMP1, PTPN4, AP1S1, KLHL2, NUDT19, VCPIP1, GOLGA2, CEND1, FYN, CPNE4, PGM5, LEMD2, EPHA3, PTPN3, KCNC2, SETD3, AKAP13, MRPL48, PPP1R21, UBALD2,
ATP5F1D, TMEM248, CHCHD5, TRPS1, MBNL2, LRRTM1, KMT5A, SH3BP5, MAP3K12, SPOCK1, RABGAP1L, ABHD13, KRIT1, CRISPLD1, INA, MB21D2, MRPL30, RNFT1, NEDD8, ARL15, CBR4, GABRA4, GRIN2D, POMGNT2, TRIM65,
TMEM135, NDUFAF4, FEN1, FNDC4, MND1, PPP2R5B, COG4, NECTIN3, IGF1R, SIRAL2, USP43, KRT27, SKA1, FRY, CDH9, FOXN2, TMEM8B, RBM27, BLTP2, C6orf163, SKIC8, WAC, ARHGEF25, RAMP3, TANC1,
VIPR2, RELL1, SYCE2, ARHGAP39, RAP1B, PLEKHG1, YEATS2, TTLL7, FAM163A, SH3GL1, DYNC2I1, AREL1, TRHDE, MAGEE2, FAM110B, CBL, TBCK, CTTN, EHD1, NSMF, SLC36A2, NIN, SLC35E4, CD109, TAF1B,
MINDY3, CYP2C9, FLNB, RNF43, TBP, BCL7C, IQCC, TTC19, GABRD, IL1R1, CYP7B1, PPFIA2, CMAS, SLC39A6, RTCB, WDR5, SASH1, GPR155, ACSL4, ZNF277, INPP1, RBM22, SH3D19, P4HTM, SLC4A7,
KLHL18, SCTR, ADGRA1, BOD1L1, CRLF1, MED29, SLC9A2, THSD7A, AP5M1, ITM2B, PPP4R4, ECHDC2, CDC26, CSNK2A2, PRSS56, GABBR2, CHST2, NR4A3, LZTR1, FOXK1, RHOU, ZNF672, EXTL3, GTPBP1, TADA1,
ABHD17C, SAMD5, DSP, ARAP2, GPR12, SNX2, MAP3K6, ERCC6L2, ZNF189, GRM1, KLHL28, MYO5A, GPA33, MTMR12, TAGAP, EPHA7, MRPL52, ATP2B1, DCLK2, TRIAP1, FUCA1, PUS7L, MTCH1, MYLIP, MIMS2,
MLLT3, UBTD1, CXorf65, ADARB1, TCEAL7, MPRIP, ADNP2, MYO5C, KCTD6, PTPRE, DDX25, SURF6, DHX33, PIP5K1A, RO60, MCAT, SLC75A1, IPO11, ST7, RHOB, WASHC5, TELO2, CERS6, CGA, ARSB,
RRP9, SPTLC2, KRT18, ANKS1B, DDN, VPS13C, CCDC175, IKZF4, VPS36, SLC15A1, TRIT1, PPP2CB, DNAJB11, NSUN7, PTBP2, NGF, NUDT3, FUT2, FAM91A1, LPL, SLC25A38, PPP2R5D, FLAD1, GDF11, SRA1,
NDUFA10, MSANTD4, KLF13, DGAT2, ATM, OSBPL2, DNM2, HMG20A, SENP2, WDR82, FIZ1, PEA15, SNTA1, AOPEP, CCDC134, REG1B, ATP6AP2, WDR54, CKAP4, CEP15, SCLY, CPOX, STAG1, LMO7, ERICH6,
PRKAG2, XYLT2, PSMD3, NOL4L, COQ10A, ESD, OTUD4, RGS8, SULT1B1, AGK, F2R, RNF182, IRAG1, SKAP2, INPP4B, COMMD3, ALDH6A1, ZFC3H1, HIPK4, TMEM116, ZNF354C, MRPS17, TLN2, CDK7, ATAD2,
SYT9, EPHA6, ARPC5, CDK14, PSMD12, UTP25, RPL22, CCDC85A, SNRNP48, MMD2, CATSPERD, ADRA1D, ACAT1, PPARD, MBTPS2, TLCD4, CTNND1, TOMM34, TMEM61, CADM2, MED17, SRPX, AQP11, GLRX2, SLC35E2B,
FBXO11, MTX1, TP73, TAB1, FBXL14, GRB14, CRYGB, CACHD1, IFT46, RECQL4, MED13, MYO1B, BIRC7, PPP6R2, ABCF1, PDAP1, PLAA, NPY2R, POLRMT, SLC7A14, TNRC6C, RCSD1, GMPPB, MCU, DPM1,
ELL, WSB2, MPPED2, DUSP23, ARSK, GATD1, UQCR11, CIB3, RASGEF1B, ZDHHC14, CCDC85B, ARHGEF17, SAMM50, PCDHB11, KATNA1, TANGO2, LYPLA2, ALAS1, MRPL53, SUSD6, NETO2, MED20, TDO2, EIF5A, CCDC136,
TM9SF3, ERCC3, DHRS7B, PCDHGB2, PRPF19, OR2T1, RERG, ZKSCAN3, IFT140, WBP11, ZNF646, ST14, LAT, TLE1, BRAF, ITIH4, SUGP2, CDC40, MYSM1, TRIM11, ARHGAP35, GNA12, AP2S1, PRDM15, SREK1,
SNAP23, IL1RAP, USP36, AGFG1, TNFAIP6, ZNF638, CDKN1B, PRSS35, TIMMDC1, INIP, UBE2C, MICU1, TESMIN, FEZ2, PRRC1, MYO9A, ROBO1, ZNF706, BLOC1S3, NTNG1, ZCCHC7, CCDC166, MEF2A, CARM1, ZNF644,
RBFOX1, SLC35F3, RGS7BP, EVC, FGF13, PDP1, GNL1, RBMX, SORT1, HSD17B12, CD46, ANAPC7, CDPF1, GPBP1, CCN5, CDK6, ZDHHC23, SECISBP2L, RASGRP4, ACOT9, HAUS5, SYNJ2, OVCA2, ZSWIM1, CCAR2,
PLEKHD1, DIMT1, ROBO3, SETD7, SCUBE2, PPP1R27, SERBP1, SSX2IP, TRIM44, MRPL1, AMOTL1, LRTM2, NUP133, IL17A, HSD17B4, GSE1, JADE3, DTX2, ITGA7, MACROH2A1, ZMAT4, RELCH, BZW1, NCOA3, ZC3H11A,
PDZD8, IFT57, SPRED2, NSD3, SEMA6B, GBP4, RP1L1, HEATR3, FGF5, RTN1, TUSC1, LARP7, HABP2, OR51I2

Low expression (606):
DDIT4L, KLHL1, BRD8, ABHD11, CBLC, CDK2AP1, UTRN, SAMD11, PLA2G4A, RAB22A, ADAM33, KRCC1, ISG15, GRM8, SP7, SPATA31F1, CUL4B, HCK, CAMSAP3, NTRK2, TMIGD1, ITGA2, DIO1, TSC22D1, RNASE10,
COL2A1, LCMT2, FXYD6, FOXA2, ITGA2B, LRRIQ4, NDUFB4, FASTKD5, SCAMP3, TGM6, DMBX1, STKLD1, GABRA3, CROCC, PMEPA1, ITGA10, LSM12, CDKN1A, USP21, FOSL1, MYO10, PUDP, IHH, AXDND1, KCNH7,
TDRD6, MMP7, PTCRA, ADORA3, USP50, NEGR1, MRPL19, KLK14, BPI, OTX1, SAXO1, UBL5, METTL14, BCL6, CLU, KCTD8, ZMPSTE24, CLDN4, CCDC83, SERPINI1, TMEM79, CHIA, CD300LG, SPEM2, CD300LD,
GUCY1A1, RFC3, KCNMB1, SYTL5, AGBL2, KCNT1, BDKRB1, EBF2, WHRN, GPRC5B, LSM10, TOR1AIP1, PILRB, HESX1, HOXA4, OR5J2, PKD2L2, IFT27, TUBE1, CDC6, THTPA, CMTM4, HTR2B, PRPF38B, DMTF1,
LRIF1, INSL5, MCM3AP, EFHD1, P2RY14, PENK, CEACAM19, CEP41, COL5A2, C10orf62, RPAP1, A4GALT, CHSY3, CNTN5, SH2D1A, MED18, TNFSF18, VSTM4, CPNE3, SRMS, ABCC12, LYZL4, GPX5, DMWD, KRT26,
CCNE2, ABCC9, IGSF10, S100A6, ACSM4, SULT1C3, BEX3, RNF213, ETAA1, XKR6, NUDCD2, GARIN2, GHR, DEPTOR, PNMA8B, WDPCP, ARHGAP26, MAP2, CRH, NMUR2, CDH18, ADGRL2, DNLZ, SAMSN1, ZFP82,
SLC35B2, MTHFD2, ZNF23, DLG1, MOSPD1, PPP3R2, IGFBP7, RGS10, TSHZ2, INSL6, GFI1, GPR85, KLKB1, PPID, DRC3, BRCA2, UBR7, GPR149, CTSS, HIBCH, F10, TTC16, PHC2, HSD17B2, LGALS9B,
SMPDL3A, PPL, PROKR2, GTF2A2, PLIN2, CLEC5A, SORL1, TRIQK, RHOQ, IRF8, TMEM181, MINAR1, NME5, ADCY7, ANGPTL3, ACSL5, CCNH, SLC7A5, GOLGA7B, ACAP1, VAT1L, CPVL, IDO1, CHODL, CLEC10A,
GRAMD2A, EMP3, PCDH18, ATG7, TMEM64, DNAAF11, PLA2G1B, CDC50B, POLR2M, AKR1B10, PRIMPOL, TMCO5A, VWA1, BBS10, HEBP2, PIGZ, RAB29, PDZD7, EPB41L1, PDGFD, MAN2B1, PTH1R, SCG2, JCAD, ETV4,
PMS1, LEO1, KLF1, DACH1, TAC3, DNAAF6, MAN2B2, SH2D1B, GATA2, S100A9, LAT2, PADI4, DNAJB12, TOP2B, PSMB11, SPAG11B, PKD1L1, ALDH2, OMG, MAJIN, TICRR, SPACA3, CAPSL, TCERG1L, KCNIP1,
SCP2D1, DYNLT1, NCAM2, MSTO1, RABIF, MYH7, YES1, SCPEP1, LMO2, MACROD1, C1orf52, FBLN2, CCDC187, OAT, PSMG2, ADCYAP1, CASTOR2, DNHD1, RAX, GPR139, SH2B2, ZNF395, EVX1, ELF3, GIPC2,
SLC40A1, LIN7A, EFHD2, PILRA, KNSTRN, GYS1, MRPS22, VAMP5, ULK3, NODAL, PPP2R2B, GOLGA5, S100A10, ATG9B, RUBCNL, WDR46, YARS2, ZBTB24, CNR1, CDK18, PITPNM3, CERS5, VILL, LAMC1, AKAP7,
SATB1, GREM1, EEA1, KCNC4, STK40, NIPAL4, NYNRIN, SMG7, ARNT2, BMP10, PATZ1, GALNTL6, CD4, GARIN5A, CASS4, DACH2, FCRL5, SPRR3, GOLGA4, ISG20, RHBDL3, UTS2R, SESN3, PCSK1N, FBXL4,
TTC3, BLVRA, TAS2R41, TBX6, PRAP1, LRRC14B, SCNN1G, ANKRD34B, MEST, MMP9, FGL1, ZNF449, CASR, HES7, PIEZO1, STYXL1, TTLL9, FCGBP, KLHL14, SEMA3A, ADISSP, PLXNB2, PODXL2, CMTM7, FAT1,
MVK, AGTR1, BPIFB4, GATA6, ITGB5, CRHR1, RPS6KB2, PLD2, CXCL3, MT-ND3, TMEM207, HOXC6, SLA, RIPPLY3, GKAP1, CASP3, DEPDC7, MYOT, S100A8, PTF1A, PCSK7, IGFBPL1, ZNF879, DAPL1, IGLON5,
IQCF1, MYBL2, PLK3, BIRC5, CPA4, SOD3, MSS51, SLC39A14, CCRL2, PCSK9, GNG11, CLIC1, TP53I13, RADIL, AKAP8L, BRCA1, B4GALT6, TMED4, PLEK, PCDHB5, RBM34, KDF1, E2F3, PGRMC1, ZNF598,
ANKFN1, ACTL6B, ADD2, CTF1, WSB1, SCG3, PCDHB14, BCR, OLFM2, NKG7, EMILIN3, LSP1, FERD3L, HAX1, SPATA18, BARHL2, C2orf42, HSPA13, BNIP3L, GDF2, TMEM147, TREX1, WASHC1, PRSS50, SCARF1,
TCIRG1, TMTC4, PDIA6, FKBP6, LRRC27, LCN12, SLC26A8, RGS1, MMP1, ITFG1, CPA5, INPPL1, SPIDR, CHRNA2, FAM216B, ETFDH, BCL10, SOCS5, LOC101929469, CA8, IFT74, DRC2, RHBDF1, FLT1, TNFSF13,
AFM, ERAP1, ALDH9A1, MRPL12, MLANA, MTNAP1, SLC12A5, SLC5A8, MCRIP2, TULP4, GABRG2, F2RL2, NSUN3, NHERF4, EPB41L5, BEAN1, SMAD5, PARM1, DMRT1, TYMS, MASP2, CCNK, RAB39A, SSBP2, ERVFRD-1,
UBASH3A, SRGAP3, ERP29, SLC47A1, NAT2, SHH, PLA2G10, DDX59, LIPM, SLPI, CATSPER3, C20orf96, PTH, SLC22A17, GNB2, TMEM91, SLC19A2, IL15RA, GRID2, TBX3, CA13, FTO, BPIFB1, SARDH, PLEKHA3,
ST3GAL1, GPR55, HCRTR2, CD80, XIRP2, PPCDC, TNPO1, AHNAK2, COL6A1, MKRN2OS, TNRC6A, EFNA4, CMIP, SLC7A6OS, GALNT12, GABRQ, CFAP107, CD180, MLC1, CSTF2, TRIM6-TRIM34, CAPN7, DNAJC11, IRGC, MYH3,
IGSF5, RNF138, EDEM1, JUNB, SLC5A2, PTCD2, UBE2K, CHAF1B, CNN1, BRINP3, ZMIZ1, ARHGDIG, VDR, STAT5B, SLC43A3, ST8SIA2, DDHD1, CAPZA3, PCYT1A, ARHGAP10, PIK3CG, C2CD4A, PATE2, MOB1A, CCN3,
IQCK, FHOD3, GPX2, TNFRSF11B, RNASET2, SPTSSB, OTOA, GRM3, CRYBG2, MSL1, PKHD1L1, TMEM266, HTR2A, TTK, IGF1, ANKRD61, NUP98, KRT14, TFPI, PLET1, TMEM97, BSDC1, TMEM231, TAGLN3, HLX,
PAX7, CNGA4, GNE, TNNI3, LNPEP, GRP, DNMT1, RIDA, TMEM132D, ZNF804B, CD96, PTN, DTX1, C16orf86, ADAM28, TLR9, SMIM5, MAN1B1, COL16A1, INSYN2A, EMC6, CLEC1A, MBD6, TIMM44, HNMT,
SLC25A24, P2RY13, ARHGAP31, UGDH, ELMOD2, SDC2

Gene list: Dorsal part of the lateral geniculate complex
